# negative regulation of organelle assembly

Organism: Homo sapiens
Source: Harmonizome dataset GO Biological Process Annotations
Set type: biological process
Association: gene-biological process associations from curated gene annotations
Measurement: association by literature curation

Any process that stops, prevents or reduces the frequency, rate or extent of organelle assembly. (Gene Ontology, GO_1902116)

Genes (13):
- BRCA1 (BRCA1 DNA repair associated)
- CAV3 (caveolin 3)
- CDK5RAP2 (CDK5 regulatory subunit associated protein 2)
- CHMP2A (charged multivesicular body protein 2A)
- CHMP4A (charged multivesicular body protein 4A)
- CHMP4B (charged multivesicular body protein 4B)
- EVI5L (ecotropic viral integration site 5 like)
- PATL2 (PAT1 homolog 2)
- PINK1 (PTEN induced kinase 1)
- SCFD1 (sec1 family domain containing 1)
- TBC1D30 (TBC1 domain family member 30)
- TBC1D7 (TBC1 domain family member 7)
- TRIM37 (tripartite motif containing 37)

Link: http://amigo.geneontology.org/amigo/term/GO:1902116
